Phenotype: Aplasia of the 3rd metacarpal
Species: Homo sapiens
Database: Human Phenotype Ontology gene annotations
Description: Absence of the third long bone of the hand.
Identifier: HP:0010040
Synonyms: Absent 3rd long bone of hand
Parent terms: is a Aplasia/Hypoplasia of the 3rd metacarpal; is a Aplasia of metacarpal bones

Genes with this phenotype in their diseases (1):
- TBX3 (T-box transcription factor 3): ulnar-mammary syndrome (OMIM:181450, 1/3)
